Organism: Saccharomyces cerevisiae S288C
Source: Saccharomyces Genome Database phenotype annotations

Genes whose perturbation gives this phenotype (1):
- IFA38 (ketoreductase): null, classical genetics PMID:12684876

Phenotype: chemical compound accumulation: decreased (very long-chain fatty acid)
Parent terms: is a chemical compound accumulation: decreased
